Motor regression
Homo sapiens, Human Phenotype Ontology gene annotations

Loss of previously achieved motor skills, as manifested by loss of developmental motor milestones.

Identifier: HP:0033044
Synonyms: Regression of motor skills
Parent terms: is a Developmental regression
Child terms with annotated genes: Loss of acquired purposeful hand skills (1)

Genes with this phenotype in their diseases (21):
- POLR3K (RNA polymerase III subunit K): leukodystrophy, hypomyelinating, 21 (OMIM:619310, 2/2)
- EPRS1 (glutamyl-prolyl-tRNA synthetase 1): leukodystrophy, hypomyelinating, 15 (OMIM:617951, 3/4)
- COX15 (cytochrome c oxidase assembly factor COX15): cardioencephalomyopathy, fatal infantile, due to cytochrome c oxidase deficiency 2 (OMIM:615119, 1/1)
- NDUFA6 (NADH:ubiquinone oxidoreductase subunit A6): mitochondrial complex I deficiency, nuclear type 33 (OMIM:618253, 1/4)
- NGLY1 (N-glycanase 1): congenital disorder of deglycosylation 1 (OMIM:615273, 1/1)
- CLN8 (CLN8 transmembrane ER and ERGIC protein): Northern epilepsy (ORPHA:1947, frequent)
- SNAPC4 (small nuclear RNA activating complex polypeptide 4): neurodevelopmental disorder with motor regression, progressive spastic paraplegia, and oromotor dysfunction (OMIM:620515, 8/8)
- TRAPPC6B (trafficking protein particle complex subunit 6B): neurodevelopmental disorder with microcephaly, epilepsy, and brain atrophy (OMIM:617862, 2/6)
- GLB1 (galactosidase beta 1): GM1 gangliosidosis type 2 (OMIM:230600, 1/1)
- SELENOI (selenoprotein I): spastic paraplegia 81, autosomal recessive (OMIM:618768, 2/4)
- POLR3GL (RNA polymerase III subunit GL): short stature, oligodontia, dysmorphic facies, and motor delay (OMIM:619234, 2/3)
- MAL (mal, T cell differentiation protein (MAL blood group)): leukodystrophy, hypomyelinating, 28 (OMIM:620978, 2/2)
- NFU1 (NFU1 iron-sulfur cluster scaffold): multiple mitochondrial dysfunctions syndrome 1 (OMIM:605711, 1/1)
- ADH5 (alcohol dehydrogenase 5 (class III), chi polypeptide): AMED syndrome, digenic (OMIM:619151, 4/7)
- HSD17B4 (hydroxysteroid 17-beta dehydrogenase 4): d-bifunctional protein deficiency (OMIM:261515, 7/61)
- MSL2 (MSL complex subunit 2): Karayol-Borroto-Haghshenas neurodevelopmental syndrome (OMIM:620985, 1/3)
- DPH5 (diphthamide biosynthesis 5): neurodevelopmental disorder with short stature, prominent forehead, and feeding difficulties (OMIM:620070, 1/5)
- LRPPRC (leucine rich pentatricopeptide repeat containing): congenital lactic acidosis, Saguenay-Lac-Saint-Jean type (OMIM:220111, 1/10)
- OPA1 (OPA1 mitochondrial dynamin like GTPase): mitochondrial DNA depletion syndrome 14 (OMIM:621481, 1/1)
- FDXR (ferredoxin reductase): multiple mitochondrial dysfunctions syndrome 9B (OMIM:620887, 2/2)
- STN1 (STN1 subunit of CST complex): cerebroretinal microangiopathy with calcifications and cysts 2 (OMIM:617341, 1/2)

Further genes annotated to more specific terms (1):
- MECP2 (methyl-CpG binding protein 2)
